Organism: Pseudomonas aeruginosa PAO1
Source: Gene Ontology annotations
Aspect: biological process
Evidence codes: IBA biological aspect of ancestor

Genes annotated directly (1):
- frr (ribosome recycling factor): involved in, IBA

GO term: cytoplasmic translational termination
The process resulting in the release of a polypeptide chain from the ribosome in the cytoplasm, usually in response to a termination codon.
Identifier: GO:0002184
Parent terms: is a translational termination; part of cytoplasmic translation
